# GOBP_RENAL_WATER_ABSORPTION

Organism: Mus musculus
Source: MSigDB 2026.2.Mm, GO biological process

renal water absorption

Members (11):
Aqp1 Aqp3 Aqp4 Aqp7 Avp Avpr2 Ctns Has2 Hyal2 Mllt6 Sctr

Exact source: GO:0070295
